# calcium-dependent phospholipase C activity (GO:0050429)

Organism: Homo sapiens
Source: miEAA, GO Annotations indirect mature

microRNAs (56):
- hsa-miR-92a-3p
- hsa-miR-6832-3p
- hsa-miR-1914-3p
- hsa-miR-4795-5p
- hsa-miR-765
- hsa-miR-3616-5p
- hsa-miR-302d-5p
- hsa-miR-3685
- hsa-miR-211-5p
- hsa-miR-188-5p
- hsa-miR-6894-5p
- hsa-miR-483-3p
- hsa-miR-335-3p
- hsa-miR-429
- hsa-miR-3606-3p
- hsa-miR-204-5p
- hsa-miR-552-5p
- hsa-miR-200c-3p
- hsa-miR-3143
- hsa-miR-298
- hsa-miR-8084
- hsa-miR-509-5p
- hsa-miR-4418
- hsa-miR-744-3p
- hsa-miR-5692a
- hsa-miR-3158-5p
- hsa-miR-6807-3p
- hsa-miR-520a-5p
- hsa-miR-34a-5p
- hsa-miR-665
- hsa-miR-513a-3p
- hsa-miR-384
- hsa-miR-302b-5p
- hsa-miR-155-3p
- hsa-miR-4693-3p
- hsa-miR-6885-3p
- hsa-miR-369-3p
- hsa-miR-573
- hsa-miR-103a-2-5p
- hsa-miR-509-3-5p
- hsa-miR-3672
- hsa-miR-670-3p
- hsa-miR-3180-5p
- hsa-miR-1298-5p
- hsa-miR-302c-5p
- hsa-miR-6866-3p
- hsa-miR-6777-5p
- hsa-miR-516b-5p
- hsa-miR-525-5p
- hsa-miR-513c-3p
- hsa-miR-4635
- hsa-miR-6864-3p
- hsa-miR-7154-3p
- hsa-miR-200b-3p
- hsa-miR-766-5p
- hsa-miR-217-5p
